Organism: Homo sapiens
Source: Gene Ontology annotations
Aspect: biological process
Evidence codes: IDA direct assay; IEA electronic annotation; IGI genetic interaction; IMP mutant phenotype; ISS sequence or structural similarity

Genes annotated directly (26):
- ABCA2 (ATP binding cassette subfamily A member 2): acts upstream of, IDA (occurs in neuron) PMID:21810484
- APOE (apolipoprotein E): involved in, IDA (occurs in astrocyte) PMID:12042316
- EGF (epidermal growth factor): involved in, IEA
- MAPK3 (mitogen-activated protein kinase 3): involved in, IEA
- MIR128-1 (microRNA 128-1): acts upstream of, IDA PMID:23990020 | involved in, IDA PMID:26501192
- MIR130B (microRNA 130b): involved in, IDA PMID:26501192
- MIR144 (microRNA 144): involved in, IDA (occurs in hepatocyte) PMID:23519695; IGI with ABCA1 (occurs in macrophage; occurs in macrophage derived foam cell) PMID:24733347
- MIR145 (microRNA 145): involved in, IDA PMID:24135019
- MIR148A (microRNA 148a): involved in, IDA (occurs in hepatocyte) PMID:26437365; IDA PMID:26501192
- MIR17 (microRNA 17): involved in, IDA PMID:25785043
- MIR19B1 (microRNA 19b-1): involved in, IDA (occurs in macrophage derived foam cell) PMID:25084135; IMP (occurs in macrophage derived foam cell; part of cellular response to diosgenin) PMID:25765596
- MIR206 (microRNA 206): acts upstream of, IMP (occurs in liver) PMID:24603323
- MIR26A1 (microRNA 26a-1): involved in, ISS (occurs in macrophage) PMID:22673513
- MIR27A (microRNA 27a): involved in, IDA (occurs in macrophage derived foam cell) PMID:24608080
- MIR27B (microRNA 27b): involved in, IDA (occurs in macrophage derived foam cell) PMID:24608080; IDA (occurs in hepatocyte) PMID:26520906
- MIR301B (microRNA 301b): involved in, IDA PMID:26501192
- MIR302A (microRNA 302a): involved in, IDA (occurs in macrophage; part of cellular response to low-density lipoprotein particle stimulus) PMID:25524771
- MIR33A (microRNA 33a): acts upstream of, IMP PMID:20466882 | involved in, IDA (occurs in hepatocyte) PMID:20466885; IDA PMID:20566875; IMP (occurs in macrophage; part of apolipoprotein A-I-mediated signaling pathway) PMID:20855588
- MIR33B (microRNA 33b): acts upstream of, IMP PMID:20466882 | involved in, IMP (occurs in peritoneal macrophage) PMID:24931346
- MIR613 (microRNA 613): involved in, IMP (occurs in macrophage) PMID:24751522
- MIR758 (microRNA 758): involved in, IDA (occurs in macrophage; occurs in neuron) PMID:21885853
- MIR9-1 (microRNA 9-1): involved in, IMP (occurs in macrophage) PMID:29584810
- MIR93 (microRNA 93): involved in, IDA PMID:25785043
- PLA2G10 (phospholipase A2 group X): acts upstream of, ISS PMID:20844270
- SHH (sonic hedgehog signaling molecule): involved in, ISS; IEA
- SREBF2 (sterol regulatory element binding transcription factor 2): acts upstream of, IDA PMID:15358760

GO term: negative regulation of cholesterol efflux
Any process that decreases the frequency, rate or extent of cholesterol efflux. Cholesterol efflux is the directed movement of cholesterol, cholest-5-en-3-beta-ol, out of a cell or organelle.
Identifier: GO:0090370
Parent terms: is a regulation of cholesterol efflux; is a negative regulation of cholesterol transport
Regulates: negatively regulates cholesterol efflux
